GOBP_PROSTATE_GLAND_DEVELOPMENT
Homo sapiens, MSigDB 2026.2.Hs, GO biological process

prostate gland development

Exact source: GO:0030850

Members (19):
ALOX15B, CRIP1, FGFR2, GLI1, HOXA10, HOXA11, HOXA13, HOXA9, HOXB13, HOXD13, MMP2, NKX3-1, PSAP, PTCH1, RARA, SHH, SMARCC1, SOX9, SULF1
